SUB1 (Saccharomyces cerevisiae): relations recorded in curated interaction databases

SUB1 interacts with BDP1 (BioGRID) [PMID 19706510]; DSN1 (BioGRID) [PMID 21107429]; NAB2 (BioGRID) [PMID 19840948]; NAF1 (BioGRID) [PMID 15798213]; PIF1 (BioGRID) [PMID 28369605]; SSA1 (IntAct) [PMID 19536198]; SSA2 (IntAct) [PMID 19536198].